Organism: Homo sapiens
Source: Enrichr library Rummagene kinases
Set type: gene sets mined from supplementary tables of open-access papers
Resource: https://rummagene.com/

Genes (60):
ZBTB44, ANPEP, RB1, WDR11, RNF220, NAA10, CHRDL1, ZNF286A, UBE2Q1, NBR1, ANXA5, PTPN6, DTNA, SND1, CNP, SGSM2, ENY2, GYPB, GYPE, TTC7A, ZNG1F, GYPA, RIC1, EIF3G, CHUK,
TBC1D20, CREM, ZNG1C, APOC1, CSDE1, CHERP, ABL1, NPM1, NUMA1, MGAT1, PLCXD2, CENATAC, TGS1, NFIX, M6PR, HAUS2, KATNB1, SCAMP5, TPM3, NINJ1, ZNG1E, PUM1, RBM26, ARAP1, SEC22C,
ZNF286B, TINF2, AKAP13, ZNG1A, TTC3, CORO1A, FURIN, ZNG1B, CCDC97, LIG1

Set: PMC4430703-leu2014331x15.xlsx-Sup Table S13-DDR genes-Unnamed 14 DDR1
Study: PMC4430703
